Organism: Homo sapiens
Source: Rat Genome Database disease ontology annotations
Evidence codes: EXP inferred from experiment; IAGP association of genotype and phenotype

Genes annotated directly (1):
- CDKN1C (cyclin dependent kinase inhibitor 1C): EXP from CTD PMID:22634751; IAGP from OMIM; IAGP from ClinVar PMID:17576681; 5 more

Disease: IMAGe syndrome
A syndrome that is characterized by intrauterine growth restriction, metaphyseal dysplasia, adrenal hypoplasia congenita, genital abnormalities and has material basis in heterozygous mutation in the CDKN1C gene.
Identifier: DOID:0050885
Synonyms: Adrenal Hypoplasia, Cytomegalic Type; IMAGE; intrauterine growth restriction, metaphyseal dysplasia, adrenal hypoplasia congenita, genital abnormalities; intrauterine growth retardation, metaphyseal dysplasia, adrenal hypoplasia congenita, and genital anomalies
Parent terms: is a syndrome; is a osteochondrodysplasia; is a Urogenital Abnormalities; is a Fetal Growth Retardation; is a Adrenal Insufficiency
